Organism: Mus musculus
Source: miEAA, miRBase Seed family mature

microRNAs (1):
- mmu-miR-7040-5p

microRNA set: AUACGGA
